Yellow fever
Homo sapiens, Enrichr library Rare Diseases AutoRIF ARCHS4 Predictions

Set type: genes associated with a disease
Resource: https://amp.pharm.mssm.edu/geneshot/

Genes (200):
IL10RA, IRF1, ARHGEF11, LCP1, IL4R, GPSM3, ICAM1, PSAP, NCF1, TYMP, EFHD2, HLA-E, LAPTM5, CSF2RB, CCR1, MX2, STXBP2, STK40, SBNO2, C5AR1, SAMD9, SIRPA, PARP12, ISY1-RAB43, IFNGR2,
APOL6, PILRA, CHST15, IRF9, TAP1, HCK, MYO1G, SLC15A3, HCLS1, PARP10, STAT5A, ZC3H12A, MAPKAPK2, NADK, WAS, IL6R, STAT2, VASP, LILRB3, GRINA, RAPGEF1, ARAP1, TMBIM1, MGAT1, APOBR,
TMEM127, ANXA11, RNF19B, AOAH, TNFSF10, TLR2, CD53, TRAF1, LILRB4, TNFRSF14, ARHGAP30, CYTH4, SLC43A2, NFKB1, IL27, ARHGAP27, DDX60L, IFIH1, CD274, MAN2B1, GPR84, PLEKHO1, NLRC5, TNFAIP2, LILRB2,
IFI35, AMPD3, CEBPB, TNFRSF1B, LRP10, SECTM1, OAS2, HELZ2, LCP2, PIK3AP1, SMAP2, ITGAX, EPSTI1, RPS6KA1, TRIM22, CD68, APOL3, STAT6, FCGRT, HLA-B, LILRB1, SHFL, GRN, CTSS, FMNL1,
NCF2, NCF1B, LILRA6, NFKBIE, STX11, RELB, RHOG, EHD1, SRC, PIM3, GMIP, TCIRG1, CTSH, CTSZ, GBP2, THEMIS2, IFIT2, OSCAR, ACSL1, MOB3C, CCRL2, TOM1, CMPK2, CD4, GRAMD1A,
PARP14, HLA-DRB1, CCR5, TEP1, BCL3, NINJ1, LITAF, SLAMF7, NUCB1, TNIP1, SPI1, N4BP1, EHBP1L1, PPP1R18, AP5B1, DTX3L, ADORA2A, PIK3R5, WIPF1, SIGLEC9, PLEKHO2, PML, CD40, MVP, TLR8,
C3AR1, HLA-A, GBP1, ELL, PLAUR, TRIM25, GPR132, GNAI2, RIPK1, AQP9, NCF1C, OGFR, DHX58, LGALS9, TICAM1, RSAD2, EMILIN2, LAP3, ARRB2, IFI30, MSC, STAT1, OASL, CASP5, ELF4,
CYTH1, ADGRE2, IL1RN, MX1, SQOR, NPL, ISG20, MYD88, IRF7, C1QC, NOD2, NFKB2, ZNFX1, ADAM8, OAS3, MYO9B, LYN, PRKCD, IFIT3, PFKFB3, UNC93B1, OAS1, SOCS1, IRF5, SIGLEC1
